Organism: Homo sapiens
Source: DrugCentral

Targets (4):
- CA1 (carbonic anhydrase 1): pKi 6.93; enzyme
- CA12 (carbonic anhydrase 12): pKi 7.7; enzyme
- CA2 (carbonic anhydrase 2): pKi 7.67; enzyme
- CA9 (carbonic anhydrase 9): pKi 8.66; enzyme

Compound: benzylsulfamide
